Gene list: Osteocytes
Species: Homo sapiens
Database: Enrichr library PanglaoDB Augmented 2021
Set type: marker genes of a cell type
Resource: https://panglaodb.se/

Genes (98):
ADAMTS12 ADAMTS15 ADAMTS7 ADGRL2 AMOTL2 ANTXR1 AXL BNC1 CALD1 CCDC8 CD276 CDH11 CDR2L CHST3 CNN3 COL1A1 COL4A1 COL4A2 COL4A6 CSRP2 CTTNBP2NL CXCL14 DPYSL3 EDNRA EFNA5
EFNB2 ENAH EPHA2 FBLIM1 FBXL7 FERMT2 FGF23 FJX1 FLNC FST FSTL1 FZD7 GFPT2 GJA1 GLI2 GLI3 GNG12 GPR161 GPX8 HAS2 IL17RD LOXL1 MDFI MDK MFAP2
MID1 MMP2 MYO10 NES NOTCH3 NRP2 NXN P3H2 PARVA PCDH18 PDLIM4 PDPN PFN1 PLAT PLS3 PPIC PTN PTPN14 PTPN21 PXDN RAB13 RAI14 RND3 ROR1 SERPINH1
SERTAD4 SFRP1 SLC16A2 SLIT2 SNAI2 SNX7 SOST SRPX STC1 SYDE1 TCEAL9 TCF7L1 TENM3 TFPI2 TMEM47 TNC TPBG TPM1 VEGFC WNT5A WWTR1 YAP1 ZNF462
